Organism: Gallus gallus
Source: Gene Ontology annotations
Aspect: biological process
Evidence codes: IEA electronic annotation

Genes annotated directly (1):
- SMO (smoothened, frizzled class receptor): involved in, IEA

Further genes annotated to more specific terms (3):
BMP2 BMP4 GATA5

GO term: regulation of heart morphogenesis
Any process that modulates the frequency, rate or extent of heart morphogenesis.
Identifier: GO:2000826
Parent terms: is a regulation of animal organ morphogenesis
Regulates: regulates heart morphogenesis
Child terms with annotated genes: heart induction (3)
